GO term: hemoglobin alpha binding
Species: Rattus norvegicus
Database: Gene Ontology annotations
Description: Binding to a hemoglobin alpha chain.
Identifier: GO:0031721
Parent terms: is a hemoglobin binding
Aspect: molecular function
Evidence codes: IBA biological aspect of ancestor; IDA direct assay

Genes annotated directly (7):
- Hbg1 (hemoglobin subunit gamma 1): enables, IDA PMID:8882731
- Hbe1 (hemoglobin subunit epsilon 1): enables, IDA PMID:8882731
- Hbb-b2 (hemoglobin, beta adult minor chain): enables, IBA
- Hbb-b1 (hemoglobin, beta adult major chain): enables, IDA PMID:242324; IBA
- Hbb-bt (hemoglobin, beta adult t chain): enables, IBA
- Hbe2 (hemoglobin, epsilon 2): enables, IDA PMID:8882731
- Hbbl1 (hemoglobin subunit beta like 1): enables, IBA
